Organism: Homo sapiens
Source: TFLink, small- and large-scale evidence (part 1 of 5)

Targets (15097):
A1CF, A2M, A2ML1, A3GALT2, A4GALT, AAAS, AACS, AADAC, AADACL2, AADACL3, AADAT, AAGAB, AAK1, AAMDC, AAMP, AANAT, AAR2, AARS1, AARS2, AARSD1, AASDH, AASDHPPT, AASS, AATF, ABAT,
ABCA1, ABCA10, ABCA12, ABCA13, ABCA3, ABCA4, ABCA5, ABCA6, ABCA7, ABCA8, ABCA9, ABCB1, ABCB10, ABCB11, ABCB4, ABCB6, ABCB7, ABCB8, ABCB9, ABCC1, ABCC10, ABCC11, ABCC12, ABCC2, ABCC3,
ABCC4, ABCC5, ABCC8, ABCC9, ABCD1, ABCD2, ABCD3, ABCD4, ABCE1, ABCF1, ABCF2, ABCF3, ABCG1, ABCG4, ABCG5, ABHD1, ABHD10, ABHD11, ABHD12, ABHD13, ABHD14A, ABHD14A-ACY1, ABHD14B, ABHD15, ABHD16A,
ABHD16B, ABHD17B, ABHD17C, ABHD18, ABHD2, ABHD3, ABHD4, ABHD5, ABHD6, ABHD8, ABI1, ABI2, ABI3, ABI3BP, ABITRAM, ABL1, ABL2, ABLIM1, ABLIM2, ABLIM3, ABR, ABRA, ABRACL, ABRAXAS1, ABRAXAS2,
ABT1, ABTB1, ABTB2, ABTB3, ACAA1, ACAA2, ACACA, ACACB, ACAD10, ACAD11, ACAD8, ACAD9, ACADL, ACADM, ACADSB, ACADVL, ACAN, ACAP2, ACAP3, ACAT1, ACAT2, ACBD3, ACBD4, ACBD5, ACBD6,
ACBD7, ACCS, ACCSL, ACD, ACE, ACE2, ACER2, ACER3, ACIN1, ACKR2, ACKR4, ACKR5, ACLY, ACMSD, ACO2, ACOD1, ACOT11, ACOT13, ACOT2, ACOT7, ACOT8, ACOT9, ACOX1, ACOX2, ACOX3,
ACOXL, ACP1, ACP2, ACP3, ACP4, ACP5, ACP6, ACP7, ACRBP, ACSBG1, ACSBG2, ACSF2, ACSF3, ACSL1, ACSL3, ACSL4, ACSL5, ACSL6, ACSM1, ACSM2A, ACSM3, ACSM4, ACSS1, ACSS2, ACSS3,
ACTA1, ACTA2, ACTB, ACTBL2, ACTG1, ACTG2, ACTL6A, ACTL6B, ACTL9, ACTMAP, ACTN1, ACTN3, ACTN4, ACTR10, ACTR1A, ACTR1B, ACTR2, ACTR3, ACTR3B, ACTR3C, ACTR6, ACTR8, ACTRT3, ACVR1, ACVR1B,
ACVR1C, ACVR2A, ACVRL1, ACY1, ACYP1, ACYP2, ADAD2, ADAM10, ADAM11, ADAM12, ADAM15, ADAM17, ADAM19, ADAM22, ADAM23, ADAM28, ADAM29, ADAM32, ADAM8, ADAM9, ADAMTS1, ADAMTS10, ADAMTS14, ADAMTS16, ADAMTS17,
ADAMTS18, ADAMTS2, ADAMTS3, ADAMTS4, ADAMTS6, ADAMTS7, ADAMTS9, ADAMTSL2, ADAMTSL3, ADAMTSL4, ADAMTSL5, ADAP1, ADAP2, ADAR, ADARB1, ADARB2, ADAT1, ADAT2, ADAT3, ADCK1, ADCK5, ADCY10, ADCY3, ADCY4, ADCY5,
ADCY6, ADCY7, ADCY9, ADCYAP1, ADCYAP1R1, ADD1, ADD2, ADD3, ADGB, ADGRA2, ADGRA3, ADGRB1, ADGRB2, ADGRB3, ADGRD1, ADGRD2, ADGRE1, ADGRE2, ADGRE3, ADGRE5, ADGRF1, ADGRF2P, ADGRF3, ADGRF4, ADGRF5,
ADGRG1, ADGRG3, ADGRG4, ADGRG6, ADGRG7, ADGRL1, ADGRL2, ADGRL3, ADGRL4, ADGRV1, ADH1B, ADH1C, ADHFE1, ADI1, ADIPOQ, ADIPOR1, ADIPOR2, ADISSP, ADK, ADM, ADNP, ADNP2, ADO, ADORA1, ADORA2A,
ADORA2B, ADPGK, ADPRHL1, ADPRS, ADRA1A, ADRA1B, ADRA1D, ADRA2A, ADRA2B, ADRA2C, ADRB2, ADRB3, ADRM1, ADSL, ADSS1, ADSS2, ADTRP, AEBP1, AEN, AFAP1, AFAP1L2, AFDN, AFF1, AFF3, AFF4,
AFG1L, AFG2A, AFG2B, AFG3L2, AFM, AFMID, AFP, AFTPH, AGA, AGAP1, AGAP3, AGBL2, AGBL5, AGFG1, AGFG2, AGGF1, AGK, AGMAT, AGO1, AGO2, AGO3, AGPAT1, AGPAT2, AGPAT3, AGPAT4,
AGPAT5, AGPS, AGR2, AGR3, AGRN, AGRP, AGT, AGTPBP1, AGTRAP, AGXT, AHCTF1, AHCY, AHCYL1, AHCYL2, AHDC1, AHI1, AHNAK, AHNAK2, AHR, AHRR, AHSA1, AHSA2P, AHSG, AIDA, AIF1,
AIF1L, AIFM1, AIFM2, AIG1, AIM2, AIMP1, AIMP2, AIP, AIPL1, AIRE, AIRIM, AJAP1, AJUBA, AK1, AK2, AK3, AK4, AK5, AK6, AK8, AK9, AKAP1, AKAP10, AKAP11, AKAP13,
AKAP17A, AKAP19, AKAP3, AKAP4, AKAP5, AKAP6, AKAP7, AKAP8, AKAP8L, AKAP9, AKIP1, AKIRIN2, AKNA, AKNAD1, AKR1A1, AKR1B1, AKR1B10, AKR1B15, AKR1C1, AKR1C2, AKR1C3, AKR1D1, AKR1E2, AKR7A2, AKR7A3,
AKR7L, AKT1, AKT1S1, AKT2, AKT3, AKTIP, ALAD, ALAS1, ALB, ALCAM, ALDH16A1, ALDH18A1, ALDH1A1, ALDH1A2, ALDH1B1, ALDH1L1, ALDH2, ALDH3A1, ALDH3A2, ALDH3B1, ALDH3B2, ALDH4A1, ALDH5A1, ALDH6A1, ALDH7A1,
ALDH8A1, ALDH9A1, ALDOA, ALG1, ALG10, ALG10B, ALG11, ALG12, ALG13, ALG14, ALG1L1P, ALG2, ALG3, ALG5, ALG6, ALG8, ALG9, ALK, ALKBH2, ALKBH3, ALKBH4, ALKBH5, ALKBH6, ALKBH7, ALKBH8,
ALMS1, ALOX12, ALOX12B, ALOX15, ALOX5, ALOX5AP, ALOXE3, ALPK1, ALPK2, ALPL, ALS2, ALS2CL, ALX4, ALYREF, AMACR, AMBP, AMBRA1, AMD1, AMDHD1, AMDHD2, AMER1, AMFR, AMHR2, AMIGO1, AMIGO2,
AMIGO3, AMMECR1, AMN, AMN1, AMOT, AMOTL1, AMOTL2, AMPD2, AMPD3, AMPH, AMT, AMY2B, AMZ1, AMZ2, ANAPC1, ANAPC10, ANAPC11, ANAPC13, ANAPC15, ANAPC16, ANAPC2, ANAPC4, ANAPC5, ANAPC7, ANG,
ANGEL1, ANGEL2, ANGPT1, ANGPT2, ANGPTL4, ANGPTL5, ANGPTL6, ANK1, ANK2, ANK3, ANKDD1A, ANKDD1B, ANKEF1, ANKFN1, ANKFY1, ANKH, ANKHD1, ANKHD1-EIF4EBP3, ANKIB1, ANKK1, ANKLE1, ANKLE2, ANKMY1, ANKMY2, ANKRA2,
ANKRD1, ANKRD10, ANKRD11, ANKRD12, ANKRD13A, ANKRD13B, ANKRD13C, ANKRD13C-DT, ANKRD13D, ANKRD16, ANKRD17, ANKRD18A, ANKRD18B, ANKRD2, ANKRD22, ANKRD23, ANKRD24, ANKRD26, ANKRD27, ANKRD28, ANKRD30BL, ANKRD31, ANKRD33, ANKRD33B, ANKRD34A,
ANKRD34B, ANKRD35, ANKRD37, ANKRD39, ANKRD40, ANKRD40CL, ANKRD42, ANKRD44, ANKRD46, ANKRD49, ANKRD50, ANKRD52, ANKRD53, ANKRD54, ANKRD55, ANKRD6, ANKRD60, ANKRD62, ANKRD9, ANKS1A, ANKS1B, ANKS3, ANKS4B, ANKS6, ANKUB1,
ANKZF1, ANLN, ANO1, ANO10, ANO2, ANO3, ANO4, ANO6, ANO7, ANO8, ANO9, ANP32A, ANP32B, ANP32E, ANPEP, ANTKMT, ANTXR1, ANTXR2, ANTXRL, ANXA1, ANXA11, ANXA13, ANXA2, ANXA2R, ANXA3,
ANXA4, ANXA5, ANXA6, ANXA7, ANXA9, AOAH, AOC1, AOPEP, AOX1, AP1AR, AP1G1, AP1M1, AP1M2, AP1S2, AP1S3, AP2A1, AP2A2, AP2B1, AP2M1, AP2S1, AP3B1, AP3B2, AP3D1, AP3M1, AP3M2,
AP3S1, AP3S2, AP4B1, AP4E1, AP4M1, AP4S1, AP5B1, AP5M1, AP5S1, AP5Z1, APAF1, APBA1, APBA2, APBA3, APBB1, APBB2, APBB3, APC, APC2, APCDD1L, APEH, APELA, APEX1, APEX2, APH1A,
APH1B, API5, APIP, APLF, APLN, APLNR, APLP2, APMAP, APOA1, APOA2, APOA5, APOB, APOBEC1, APOBEC3A, APOBEC3B, APOBEC3C, APOBEC3D, APOBEC3F, APOBEC3H, APOBR, APOC1, APOC2, APOC3, APOD, APOE,
APOL2, APOL3, APOL4, APOLD1, APOM, APOO, APOOL, APP, APPBP2, APPL1, APRT, APTX, AQP1, AQP10, AQP3, AQP5, AQP6, AQP7, AQP8, AQP9, AQR, ARAF, ARAP1, ARAP2, ARAP3,
ARB2A, ARC, AREG, AREL1, ARF1, ARF3, ARF4, ARF6, ARFGAP1, ARFGAP2, ARFGAP3, ARFGEF1, ARFGEF2, ARFGEF3, ARFIP1, ARFIP2, ARFRP1, ARG2, ARGFX, ARGLU1, ARHGAP1, ARHGAP10, ARHGAP11A, ARHGAP11B, ARHGAP12,
ARHGAP15, ARHGAP17, ARHGAP18, ARHGAP19, ARHGAP20, ARHGAP21, ARHGAP22, ARHGAP23, ARHGAP24, ARHGAP25, ARHGAP26, ARHGAP27, ARHGAP28, ARHGAP30, ARHGAP31, ARHGAP32, ARHGAP33, ARHGAP35, ARHGAP4, ARHGAP40, ARHGAP42, ARHGAP44, ARHGAP45, ARHGAP5, ARHGAP6,
ARHGAP8, ARHGAP9, ARHGDIA, ARHGDIB, ARHGDIG, ARHGEF1, ARHGEF10, ARHGEF10L, ARHGEF12, ARHGEF15, ARHGEF16, ARHGEF17, ARHGEF18, ARHGEF19, ARHGEF2, ARHGEF25, ARHGEF28, ARHGEF3, ARHGEF37, ARHGEF38, ARHGEF4, ARHGEF40, ARHGEF6, ARHGEF7, ARHGEF9,
ARID1A, ARID1B, ARID2, ARID3A, ARID3B, ARID3C, ARID4A, ARID4B, ARID5A, ARID5B, ARIH1, ARIH2, ARIH2OS, ARK2C, ARK2N, ARL1, ARL11, ARL13A, ARL13B, ARL14, ARL14EP, ARL14EPL, ARL15, ARL16, ARL17A,
ARL2, ARL2-SNX15, ARL2BP, ARL3, ARL4A, ARL4C, ARL4D, ARL5A, ARL5B, ARL5C, ARL6IP1, ARL6IP4, ARL6IP5, ARL6IP6, ARL8A, ARL8B, ARMC1, ARMC2, ARMC3, ARMC5, ARMC6, ARMC7, ARMC9, ARMCX1, ARMCX4,
ARMCX5, ARMH1, ARMH2, ARMH3, ARMH4, ARNT, ARNT2, ARPC1A, ARPC1B, ARPC2, ARPC3, ARPC4, ARPC4-TTLL3, ARPC5, ARPC5L, ARPIN, ARPP19, ARRB1, ARRB2, ARRDC1, ARRDC2, ARRDC3, ARRDC4, ARRDC5, ARSA,
ARSB, ARSD, ARSG, ARSI, ARSJ, ARSK, ARSL, ART3, ART4, ART5, ARTN, ARV1, ARVCF, ARX, ASAH1, ASAP1, ASAP2, ASB1, ASB13, ASB14, ASB16, ASB18, ASB2, ASB3, ASB4,
ASB5, ASB6, ASB7, ASB8, ASB9, ASCC1, ASCC2, ASCC3, ASDURF, ASF1A, ASF1B, ASGR1, ASH1L, ASH2L, ASIC1, ASIC2, ASIC3, ASIC4, ASIP, ASL, ASNS, ASNSD1, ASPA, ASPH, ASPHD1,
ASPM, ASPN, ASPRV1, ASPSCR1, ASRGL1, ASS1, ASTE1, ASTL, ASTN2, ASXL1, ASXL2, ASXL3, ATAD1, ATAD2, ATAD2B, ATAD3A, ATAD3B, ATAD5, ATAT1, ATE1, ATF1, ATF2, ATF3, ATF4, ATF5,
ATF6, ATF6B, ATF7, ATF7-NPFF, ATF7IP, ATF7IP2, ATG10, ATG101, ATG12, ATG13, ATG14, ATG16L1, ATG16L2, ATG2A, ATG3, ATG4A, ATG4B, ATG4C, ATG4D, ATG5, ATG7, ATG9A, ATG9B, ATIC, ATL1,
ATL2, ATL3, ATM, ATN1, ATOH1, ATOH7, ATOH8, ATOSA, ATOSB, ATOX1, ATP10A, ATP10D, ATP11A, ATP11B, ATP11C, ATP12A, ATP13A1, ATP13A2, ATP13A3, ATP13A4, ATP1A1, ATP1A2, ATP1A3, ATP1B1, ATP1B2,
ATP1B3, ATP2A1, ATP2A2, ATP2A3, ATP2B1, ATP2B2, ATP2B4, ATP2C1, ATP2C2, ATP4A, ATP5F1B, ATP5F1C, ATP5F1D, ATP5F1E, ATP5IF1, ATP5MC1, ATP5MC2, ATP5MC3, ATP5ME, ATP5MF, ATP5MF-PTCD1, ATP5MG, ATP5MJ, ATP5MK, ATP5PB,
ATP5PD, ATP5PF, ATP5PO, ATP6AP1, ATP6AP1L, ATP6AP2, ATP6V0A1, ATP6V0A2, ATP6V0B, ATP6V0C, ATP6V0D1, ATP6V0D2, ATP6V0E1, ATP6V0E2, ATP6V1A, ATP6V1B2, ATP6V1C1, ATP6V1C2, ATP6V1D, ATP6V1E1, ATP6V1E2, ATP6V1F, ATP6V1G1, ATP6V1G2, ATP6V1G2-DDX39B,
ATP6V1G3, ATP6V1H, ATP7A, ATP7B, ATP8A1, ATP8A2, ATP8B1, ATP8B2, ATP8B3, ATP8B4, ATP9A, ATP9B, ATPAF1, ATPAF2, ATPSCKMT, ATR, ATRAID, ATRIP, ATRN, ATRX, ATXN1, ATXN10, ATXN1L, ATXN2, ATXN2L,
ATXN3, ATXN3L, ATXN7, ATXN7L1, ATXN7L2, ATXN7L3, AUH, AUNIP, AUP1, AURKA, AURKAIP1, AURKB, AURKC, AUTS2, AVEN, AVIL, AVL9, AVPI1, AVPR2, AWAT2, AXDND1, AXIN1, AXIN2, AXL, AZGP1,
AZI2, AZIN1, AZIN2, B2M, B3GALNT1, B3GALNT2, B3GALT1, B3GALT4, B3GALT6, B3GAT1, B3GAT3, B3GLCT, B3GNT2, B3GNT3, B3GNT5, B3GNT6, B4GALNT1, B4GALNT2, B4GALNT3, B4GALNT4, B4GALT1, B4GALT2, B4GALT3, B4GALT4, B4GALT5,
B4GALT6, B4GALT7, B4GAT1, B9D1, B9D2, BAALC, BAAT, BABAM1, BABAM2, BACE1, BACE2, BACH1, BACH2, BAD, BAG1, BAG3, BAG4, BAG5, BAG6, BAHCC1, BAHD1, BAIAP2, BAIAP2L1, BAIAP2L2, BAIAP3,
BAK1, BAMBI, BANF1, BANF2, BANK1, BANP, BAP1, BAP18, BARD1, BARHL1, BARHL2, BARX1, BARX2, BASP1, BATF, BATF2, BATF3, BAX, BAZ1A, BAZ1B, BAZ2A, BAZ2B, BBC3, BBIP1, BBLN,
BBOF1, BBOX1, BBS1, BBS10, BBS12, BBS2, BBS4, BBS5, BBS7, BBS9, BBX, BCAM, BCAN, BCAP29, BCAP31, BCAR1, BCAR3, BCAS1, BCAS2, BCAS3, BCAS4, BCAT1, BCAT2, BCCIP, BCDIN3D,
BCHE, BCKDHA, BCKDHB, BCKDK, BCL10, BCL11B, BCL2, BCL2A1, BCL2L1, BCL2L10, BCL2L11, BCL2L12, BCL2L13, BCL2L14, BCL2L2, BCL3, BCL6, BCL6B, BCL7A, BCL7B, BCL7C, BCL9, BCL9L, BCLAF1, BCO1,
BCO2, BCOR, BCORL1, BCR, BCS1L, BDH1, BDH2, BDKRB1, BDKRB2, BDNF, BDP1, BECN1, BEGAIN, BEND3, BEND6, BEND7, BEST1, BEST3, BET1, BET1L, BEX3, BEX4, BFAR, BFSP1, BFSP2,
BGLAP, BGN, BHLHA15, BHLHA9, BHLHE40, BHLHE41, BHMT, BICD1, BICD2, BICDL1, BICDL2, BICRA, BICRAL, BID, BIK, BIN1, BIN2, BIN3, BIRC2, BIRC3, BIRC5, BIRC6, BIRC7, BIVM, BIVM-ERCC5,
BKGD, BLACE, BLCAP, BLID, BLK, BLM, BLMH, BLNK, BLOC1S1, BLOC1S2, BLOC1S3, BLOC1S4, BLOC1S5, BLOC1S5-TXNDC5, BLOC1S6, BLTP1, BLTP2, BLTP3A, BLTP3B, BLVRA, BLVRB, BLZF1, BMAL1, BMAL2, BMERB1,
BMF, BMI1, BMP1, BMP10, BMP2K, BMP6, BMP7, BMP8A, BMP8B, BMPER, BMPR1A, BMPR1B, BMPR2, BMS1, BMX, BNC1, BNC2, BNIP1, BNIP2, BNIP3, BNIP3L, BOC, BOD1, BOD1L1, BOLA1,
BOP1, BORA, BORCS5, BORCS6, BORCS7, BORCS7-ASMT, BORCS8, BPGM, BPIFB2, BPIFC, BPNT1, BPTF, BRAF, BRAP, BRAT1, BRCA1, BRCA2, BRD1, BRD10, BRD2, BRD3, BRD3OS, BRD4, BRD7, BRD8,
BRD9, BRDT, BRF1, BRF2, BRI3, BRINP2, BRINP3, BRIP1, BRIX1, BRK1, BRME1, BRMS1, BRMS1L, BROX, BRPF1, BRPF3, BRSK1, BRSK2, BRWD1, BRWD3, BSCL2, BSDC1, BSG, BSN, BSPH1,
BSPRY, BST1, BST2, BSX, BTAF1, BTBD1, BTBD10, BTBD16, BTBD18, BTBD19, BTBD2, BTBD3, BTBD6, BTBD7, BTBD8, BTBD9, BTC, BTD, BTF3, BTF3L4, BTG1, BTG2, BTG3, BTK, BTLA,
BTN2A1, BTN2A2, BTN3A1, BTN3A2, BTN3A3, BTNL8, BTNL9, BTRC, BUB1, BUB1B, BUB3, BUD13, BUD23, BUD31, BYSL, BZW1, BZW2, C10orf105, C10orf143, C10orf53, C10orf55, C10orf67, C10orf90, C11orf16, C11orf21,
C11orf24, C11orf40, C11orf42, C11orf52, C11orf65, C11orf68, C11orf71, C11orf86, C11orf91, C11orf96, C11orf98, C12orf43, C12orf57, C12orf60, C12orf76, C13orf46, C14orf119, C14orf93, C15orf40, C15orf61, C15orf62, C16orf46, C16orf95, C16orf96, C17orf100,
C17orf113, C17orf58, C17orf67, C17orf75, C18orf21, C18orf32, C18orf54, C19orf12, C19orf25, C19orf33, C19orf38, C19orf44, C19orf47, C19orf48P, C19orf53, C19orf73, C19orf81, C19orf85, C1D, C1GALT1, C1GALT1C1, C1GALT1C1L, C1orf105, C1orf116, C1orf122,
C1orf141, C1orf159, C1orf167, C1orf174, C1orf198, C1orf21, C1orf210, C1orf216, C1orf226, C1orf232, C1orf35, C1orf50, C1orf52, C1orf53, C1orf56, C1orf74, C1orf94, C1QB, C1QL1, C1QTNF1, C1QTNF2, C1QTNF3, C1QTNF6, C1QTNF7, C1QTNF9,
C1QTNF9B, C1R, C1RL, C1S, C2, C20orf141, C20orf202, C21orf58, C21orf91, C22orf15, C22orf23, C22orf39, C22orf46P, C2CD2, C2CD2L, C2CD3, C2CD4A, C2CD4B, C2CD4C, C2CD4D, C2CD5, C2orf15, C2orf42, C2orf68, C2orf69,
C2orf76, C2orf78, C2orf81, C2orf92, C3, C3AR1, C3orf18, C3orf38, C3orf52, C3orf62, C3orf70, C3orf86P, C4BPA, C4BPB, C4orf17, C4orf33, C4orf36, C4orf46, C4orf51, C4orf54, C5, C5AR1, C5AR2, C5orf15, C5orf22,
C5orf24, C5orf34, C5orf46, C5orf67, C6orf120, C6orf132, C6orf136, C6orf141, C6orf15, C6orf163, C6orf47, C6orf52, C6orf62, C6orf89, C7, C7orf25, C7orf33, C7orf57, C8G, C8orf33, C8orf44, C8orf48, C8orf58, C8orf74, C8orf76,
C8orf82, C9, C9orf152, C9orf40, C9orf43, C9orf72, C9orf78, C9orf85, CA1, CA10, CA11, CA12, CA13, CA14, CA2, CA4, CA5A, CA5B, CA6, CA8, CA9, CAAP1, CAB39, CAB39L, CABCOCO1,
CABIN1, CABLES1, CABLES2, CABP1, CABP2, CABYR, CACFD1, CACNA1A, CACNA1B, CACNA1C, CACNA1D, CACNA1E, CACNA1F, CACNA1G, CACNA1H, CACNA1I, CACNA2D2, CACNA2D3, CACNA2D4, CACNB1, CACNB2, CACNB3, CACNB4, CACNG2, CACNG3,
CACNG4, CACNG7, CACNG8, CACTIN, CACUL1, CACYBP, CAD, CADM1, CADM2, CADM3, CADM4, CADPS, CADPS2, CAGE1, CALB1, CALB2, CALCB, CALCOCO1, CALCOCO2, CALCR, CALCRL, CALD1, CALHM2, CALHM3, CALHM4,
CALHM5, CALHM6, CALM1, CALM2, CALM3, CALML3, CALML4, CALN1, CALR, CALR3, CALU, CAMK1, CAMK1D, CAMK1G, CAMK2A, CAMK2B, CAMK2D, CAMK2G, CAMK2N1, CAMK4, CAMKK1, CAMKK2, CAMKMT, CAMLG, CAMP,
CAMSAP1, CAMSAP2, CAMTA1, CAMTA2, CAND1, CAND2, CANT1, CANX, CAP1, CAPG, CAPN1, CAPN10, CAPN11, CAPN13, CAPN14, CAPN15, CAPN2, CAPN3, CAPN6, CAPN7, CAPN8, CAPNS1, CAPRIN1, CAPRIN2, CAPS,
CAPS2, CAPSL, CAPZA1, CAPZA2, CAPZB, CARD10, CARD11, CARD14, CARD16, CARD17P, CARD19, CARD6, CARD8, CARD9, CARF, CARHSP1, CARINH, CARM1, CARMIL1, CARMIL2, CARNMT1, CARS1, CARS2, CARTPT, CASC3,
CASD1, CASK, CASKIN2, CASP1, CASP10, CASP14, CASP2, CASP3, CASP4, CASP6, CASP7, CASP8, CASP9, CASQ1, CASS4, CAST, CASTOR1, CASTOR3P, CASZ1, CAT, CATIP, CATSPER1, CATSPER4, CATSPERB, CATSPERD,
CATSPERE, CATSPERG, CATSPERT, CATSPERZ, CAV1, CAV2, CAV3, CAVIN1, CAVIN2, CAVIN3, CAVIN4, CBFA2T2, CBFA2T3, CBFB, CBL, CBLB, CBLC, CBLIF, CBLL1, CBLN1, CBLN2, CBLN3, CBR1, CBR3, CBR4,
CBS, CBX1, CBX2, CBX3, CBX4, CBX5, CBX6, CBX8, CBY1, CBY3, CC2D1A, CC2D1B, CC2D2A, CCAR1, CCAR2, CCBE1, CCDC102A, CCDC102B, CCDC106, CCDC107, CCDC110, CCDC112, CCDC116, CCDC117, CCDC12,
CCDC121, CCDC122, CCDC124, CCDC125, CCDC126, CCDC127, CCDC13, CCDC134, CCDC136, CCDC137, CCDC138, CCDC14, CCDC142, CCDC144NL, CCDC146, CCDC148, CCDC149, CCDC15, CCDC150, CCDC158, CCDC159, CCDC160, CCDC163, CCDC167, CCDC169,
CCDC171, CCDC174, CCDC177, CCDC178, CCDC18, CCDC180, CCDC183, CCDC185, CCDC186, CCDC190, CCDC191, CCDC192, CCDC194, CCDC22, CCDC24, CCDC25, CCDC28A, CCDC28A-AS1, CCDC28B, CCDC3, CCDC30, CCDC32, CCDC33, CCDC34, CCDC38,
CCDC39, CCDC40, CCDC42, CCDC43, CCDC47, CCDC50, CCDC51, CCDC57, CCDC59, CCDC6, CCDC60, CCDC61, CCDC62, CCDC63, CCDC66, CCDC69, CCDC7, CCDC70, CCDC71, CCDC71L, CCDC73, CCDC74A, CCDC77, CCDC78, CCDC8,
CCDC80, CCDC81, CCDC82, CCDC83, CCDC85B, CCDC85C, CCDC86, CCDC87, CCDC88A, CCDC88B, CCDC88C, CCDC89, CCDC9, CCDC90B, CCDC91, CCDC92, CCDC97, CCDC9B, CCHCR1, CCK, CCKAR, CCKBR, CCL1, CCL14, CCL15,
CCL15-CCL14, CCL16, CCL2, CCL20, CCL22, CCL24, CCL25, CCL26, CCL27, CCL28, CCL3, CCL3L1, CCL4L1, CCL5, CCL7, CCM2, CCN1, CCN2, CCN3, CCN4, CCN5, CCNA2, CCNB1, CCNB1IP1, CCNB2,
CCNB3, CCNC, CCND1, CCND2, CCND3, CCNDBP1, CCNE1, CCNE2, CCNF, CCNG1, CCNG2, CCNH, CCNI, CCNJ, CCNJL, CCNK, CCNL1, CCNL2, CCNP, CCNT1, CCNT2, CCNY, CCNYL1, CCP110, CCPG1,
CCR2, CCR3, CCR4, CCR5, CCR7, CCR8, CCRL2, CCS, CCSAP, CCSER2, CCT2, CCT3, CCT4, CCT5, CCT6A, CCT6B, CCT7, CCT8, CCZ1, CCZ1B, CD101, CD109, CD14, CD151, CD163L1,
CD164, CD180, CD19, CD1D, CD200R1L, CD22, CD226, CD244, CD247, CD248, CD27, CD274, CD276, CD28, CD2AP, CD2BP2, CD300E, CD300H, CD300LB, CD300LD, CD300LF, CD320, CD33, CD34, CD36,
CD37, CD38, CD3D, CD3G, CD4, CD40, CD40LG, CD44, CD46, CD47, CD52, CD53, CD55, CD58, CD59, CD5L, CD6, CD63, CD68, CD69, CD7, CD70, CD72, CD74, CD81,
CD82, CD83, CD84, CD86, CD8A, CD8B, CD9, CD93, CD99, CD99L2, CDADC1, CDC123, CDC14A, CDC14B, CDC16, CDC20, CDC20B, CDC23, CDC25A, CDC25B, CDC25C, CDC26, CDC27, CDC34, CDC37,
CDC37L1, CDC40, CDC42, CDC42BPA, CDC42BPB, CDC42BPG, CDC42EP1, CDC42EP2, CDC42EP3, CDC42EP4, CDC42SE1, CDC42SE2, CDC45, CDC50A, CDC5L, CDC6, CDC7, CDC73, CDCA2, CDCA3, CDCA4, CDCA5, CDCA7, CDCA7L, CDCA8,
CDCP1, CDCP2, CDH1, CDH11, CDH12, CDH13, CDH15, CDH16, CDH17, CDH18, CDH2, CDH20, CDH22, CDH23, CDH24, CDH26, CDH3, CDH4, CDH5, CDH7, CDH9, CDHR1, CDHR2, CDHR3, CDHR4,
CDHR5, CDIN1, CDIP1, CDIPT, CDK1, CDK10, CDK11A, CDK11B, CDK12, CDK13, CDK14, CDK15, CDK16, CDK17, CDK18, CDK19, CDK2, CDK20, CDK2AP1, CDK2AP2, CDK4, CDK5, CDK5R1, CDK5R2, CDK5RAP1,
CDK5RAP2, CDK5RAP3, CDK6, CDK7, CDK8, CDK9, CDKAL1, CDKL1, CDKL2, CDKL3, CDKL4, CDKL5, CDKN1A, CDKN1B, CDKN2A, CDKN2AIP, CDKN2B, CDKN2C, CDKN2D, CDKN3, CDNF, CDON, CDR2, CDR2L, CDRT4,
CDS1, CDS2, CDT1, CDV3, CDYL, CEACAM1, CEACAM16, CEACAM18, CEACAM19, CEACAM20, CEACAM21, CEACAM5, CEACAM6, CEBPA, CEBPB, CEBPE, CEBPG, CEBPZ, CECR2, CELA2A, CELA2B, CELA3A, CELF1, CELF2, CELF3,
CELF4, CELF5, CELF6, CELSR1, CELSR2, CELSR3, CEMIP, CEMIP2, CEMP1, CENATAC, CENPA, CENPB, CENPBD1P, CENPC, CENPE, CENPF, CENPH, CENPI, CENPK, CENPL, CENPM, CENPN, CENPO, CENPP, CENPQ,
CENPS, CENPS-CORT, CENPT, CENPU, CENPV, CENPW, CENPX, CEP104, CEP112, CEP120, CEP126, CEP128, CEP131, CEP135, CEP15, CEP152, CEP162, CEP164, CEP170, CEP170B, CEP19, CEP192, CEP20, CEP250, CEP290,
CEP295, CEP350, CEP41, CEP43, CEP44, CEP55, CEP57, CEP57L1, CEP63, CEP68, CEP70, CEP72, CEP76, CEP78, CEP83, CEP85, CEP85L, CEP89, CEP95, CEP97, CEPT1, CERCAM, CERK, CERKL, CERS2,
CERS4, CERS5, CERS6, CERT1, CES2, CES3, CES4A, CES5A, CETN2, CETN3, CFAP100, CFAP119, CFAP126, CFAP144, CFAP161, CFAP184, CFAP20, CFAP206, CFAP20DC, CFAP210, CFAP221, CFAP251, CFAP263, CFAP276, CFAP298,
CFAP298-TCP10L, CFAP299, CFAP300, CFAP36, CFAP410, CFAP418, CFAP43, CFAP44, CFAP45, CFAP52, CFAP54, CFAP57, CFAP58, CFAP61, CFAP65, CFAP68, CFAP69, CFAP70, CFAP74, CFAP90, CFAP91, CFAP92, CFAP95, CFAP96, CFAP97,
CFAP97D1, CFAP99, CFB, CFDP1, CFH, CFI, CFL1, CFL2, CFLAR, CFP, CFTR, CGA, CGAS, CGB1, CGB2, CGB3, CGB7, CGGBP1, CGN, CGNL1, CGREF1, CGRRF1, CHAC1, CHAF1A, CHAF1B,
CHAMP1, CHCHD1, CHCHD10, CHCHD2, CHCHD3, CHCHD4, CHCHD5, CHCHD6, CHCHD7, CHCT1, CHD1, CHD1L, CHD2, CHD3, CHD4, CHD5, CHD6, CHD7, CHD8, CHD9, CHDH, CHEK1, CHEK2, CHERP, CHFR,
CHGA, CHGB, CHI3L1, CHI3L2, CHIA, CHIC2, CHID1, CHIT1, CHKA, CHKB, CHKB-CPT1B, CHLSN, CHM, CHML, CHMP1A, CHMP1B, CHMP2A, CHMP2B, CHMP3, CHMP4A, CHMP4B, CHMP4C, CHMP5, CHMP6, CHMP7,
CHN1, CHN2, CHORDC1, CHP1, CHPF, CHPF2, CHPT1, CHRAC1, CHRD, CHRM1, CHRM2, CHRM3, CHRM4, CHRM5, CHRNA1, CHRNA2, CHRNA4, CHRNA6, CHRNA7, CHRNA9, CHRNB1, CHRNB4, CHRNE, CHST1, CHST10,
CHST11, CHST12, CHST13, CHST14, CHST2, CHST3, CHST5, CHST6, CHSY1, CHTF18, CHTF8, CHTOP, CHUK, CHURC1, CHURC1-FNTB, CIAO1, CIAO2A, CIAO2B, CIAO3, CIAPIN1, CIART, CIB1, CIB3, CIB4, CIBAR1,
CIC, CIDEA, CIDEB, CIDEC, CIITA, CILK1, CILP, CIMAP1B, CIMAP1C, CIMAP1D, CIMAP2, CIMAP3, CIMIP1, CIMIP2B, CIMIP4, CIMIP5, CIMIP6, CIP2A, CIPC, CIRBP, CIROP, CIROZ, CIRSR, CISD1, CISD2,
CISD3, CISH, CIT, CITED2, CITED4, CIZ1, CKAP2, CKAP2L, CKAP4, CKAP5, CKB, CKLF, CKLF-CMTM1, CKM, CKMT2, CKS1B, CKS2, CLASP1, CLASP2, CLASRP, CLCA1, CLCA2, CLCA4, CLCC1, CLCF1,
CLCN2, CLCN3, CLCN4, CLCN5, CLCN6, CLCN7, CLCNKB, CLDN1, CLDN10, CLDN11, CLDN12, CLDN14, CLDN15, CLDN16, CLDN18, CLDN2, CLDN23, CLDN25, CLDN3, CLDN4, CLDN5, CLDN6, CLDN7, CLDN8, CLDN9,
CLDND1, CLEC10A, CLEC11A, CLEC12A, CLEC12B, CLEC14A, CLEC16A, CLEC17A, CLEC19A, CLEC2B, CLEC2D, CLEC2L, CLEC3A, CLEC3B, CLEC4C, CLEC4D, CLEC4E, CLEC4G, CLEC4M, CLEC5A, CLEC9A, CLGN, CLHC1, CLIC1, CLIC2,
CLIC3, CLIC4, CLIC5, CLINT1, CLIP1, CLIP2, CLIP3, CLIP4, CLK1, CLK2, CLK3, CLK4, CLLU1-AS1, CLMB, CLMN, CLMP, CLN3, CLN5, CLN6, CLN8, CLNK, CLNS1A, CLOCK, CLP1, CLPB,
CLPP, CLPTM1, CLPTM1L, CLPX, CLRN2, CLSPN, CLSTN1, CLSTN2, CLSTN3, CLTA, CLTB, CLTC, CLTCL1, CLTRN, CLU, CLUH, CLUL1, CLVS1, CLYBL, CMBL, CMC1, CMC2, CMC4, CMIP, CMKLR1,
CMKLR2, CMPK1, CMPK2, CMSS1, CMTM1, CMTM2, CMTM3, CMTM4, CMTM6, CMTM8, CMTR1, CMTR2, CMYA5, CNBD2, CNBP, CNDP2, CNEP1R1, CNFN, CNGA1, CNGA2, CNGA3, CNGA4, CNGB1, CNGB3, CNIH1,
CNIH2, CNIH3, CNIH4, CNKSR1, CNKSR3, CNN1, CNN2, CNN3, CNNM2, CNNM3, CNNM4, CNOT1, CNOT10, CNOT11, CNOT12, CNOT2, CNOT3, CNOT4, CNOT6, CNOT6L, CNOT7, CNOT8, CNOT9, CNP, CNPPD1,
CNPY1, CNPY2, CNPY3, CNPY4, CNR1, CNR2, CNRIP1, CNST, CNTD1, CNTN1, CNTN2, CNTN3, CNTN4, CNTN5, CNTNAP1, CNTNAP2, CNTNAP5, CNTRL, CNTROB, COA1, COA3, COA4, COA5, COA6, COA7,
COA8, COASY, COBL, COBLL1, COCH, COG1, COG2, COG3, COG4, COG5, COG7, COG8, COIL, COL11A1, COL11A2, COL12A1, COL13A1, COL14A1, COL15A1, COL16A1, COL17A1, COL18A1, COL19A1, COL1A1, COL1A2,
COL20A1, COL21A1, COL22A1, COL23A1, COL25A1, COL26A1, COL27A1, COL28A1, COL4A1, COL4A2, COL4A3, COL4A5, COL4A6, COL5A2, COL6A1, COL6A2, COL6A5, COL6A6, COL7A1, COL8A1, COL8A2, COL9A1, COL9A2, COL9A3, COLEC10,
COLEC11, COLEC12, COLGALT1, COLGALT2, COLQ, COMMD1, COMMD10, COMMD2, COMMD3, COMMD3-BMI1, COMMD4, COMMD5, COMMD6, COMMD7, COMMD8, COMMD9, COMT, COMTD1, COP1, COPA, COPB1, COPB2, COPE, COPG1, COPG2,
COPRS, COPS2, COPS3, COPS4, COPS5, COPS6, COPS7A, COPS7B, COPS8, COPS9, COPZ1, COPZ2, COQ10A, COQ10B, COQ2, COQ4, COQ5, COQ6, COQ7, COQ8A, COQ8B, COQ9, CORO1A, CORO1B, CORO1C,
CORO2B, CORO6, CORO7, CORO7-PAM16, COTL1, COX10, COX11, COX14, COX15, COX16, COX17, COX18, COX19, COX20, COX4I1, COX5A, COX5B, COX6A1, COX6A2, COX6B1, COX6B2, COX6C, COX7A2, COX7A2L, COX7B,
COX7B2, COX7C, COX8A, COXFA4, COXFA4L2, COXFA4L3, CP, CPA1, CPA2, CPA3, CPA4, CPA5, CPA6, CPAMD8, CPAP, CPB1, CPB2, CPD, CPE, CPEB1, CPEB2, CPEB3, CPEB4, CPED1, CPHXL,
CPLANE2, CPLX1, CPLX2, CPM, CPN2, CPNE1, CPNE2, CPNE3, CPNE4, CPNE5, CPNE8, CPNE9, CPOX, CPPED1, CPQ, CPS1, CPSF1, CPSF2, CPSF3, CPSF4, CPSF4L, CPSF6, CPT1A, CPT1B, CPT1C,
CPTP, CPVL, CPXM2, CPZ, CR1, CR1L, CR2, CRABP1, CRABP2, CRACD, CRACDL, CRACR2A, CRACR2B, CRADD, CRAMP1, CRAT, CRB1, CRB2, CRB3, CRBN, CRCP, CREB1, CREB3, CREB3L1, CREB3L2,
CREB3L3, CREB3L4, CREB5, CREBBP, CREBL2, CREBRF, CREBZF, CREG1, CREG2, CRELD1, CRELD2, CREM, CRHBP, CRHR1, CRIM1, CRIP1, CRIP2, CRIP3, CRIPAK, CRIPT, CRISP1, CRISP3, CRISPLD1, CRISPLD2, CRK,
CRKL, CRLF1, CRLF2, CRLF3, CRLS1, CRMP1, CRNKL1, CROCC, CROT, CRP, CRPPA, CRTAC1, CRTAM, CRTAP, CRTC1, CRTC2, CRTC3, CRX, CRY1, CRY2, CRYAB, CRYBA1, CRYBA4, CRYBB1, CRYBB2,
CRYBG1, CRYBG2, CRYGC, CRYGN, CRYGS, CRYL1, CRYM, CRYZ, CRYZL1, CS, CSAD, CSDC2, CSDE1, CSE1L, CSF1, CSF1R, CSF2, CSF2RA, CSF3, CSF3R, CSGALNACT1, CSGALNACT2, CSH2, CSK, CSKMT,
CSMD1, CSMD2, CSN1S1, CSNK1A1, CSNK1D, CSNK1E, CSNK1G1, CSNK1G2, CSNK1G3, CSNK2A1, CSNK2A2, CSNK2A2IP, CSNK2B, CSPP1, CSRNP1, CSRNP2, CSRNP3, CSRP1, CSRP2, CSRP3, CST3, CST5, CST6, CST8, CST9,
CSTA, CSTB, CSTF1, CSTF2, CSTF2T, CSTF3, CSTPP1, CT55, CT62, CTAGE1, CTBP1, CTBP2, CTBS, CTC1, CTCF, CTCFL, CTDNEP1, CTDP1, CTDSP1, CTDSP2, CTDSPL, CTDSPL2, CTF1, CTH, CTHRC1

Transcription factor: FOS (Fos proto-oncogene, AP-1 transcription factor subunit)
